Organism: Homo sapiens
Source: Human Reference Atlas ASCT+B tables
Organ: allen brain
References: Siletti, Kimberly et al. 2022. "Transcriptomic diversity of cell types across the adult human brain." bioRxiv. https://doi.org/10.1101/2022.10.12.511898; https://doi.org/10.1101/2022.10.12.511898

Gene markers (4):
- CXCL14 (C-X-C motif chemokine ligand 14)
- CRH (corticotropin releasing hormone)
- ROR2 (ROR family WNT receptor 2)
- CA2 (carbonic anhydrase 2)

Cell type: CGE_288, allen brain
Located in: gray matter of forebrain
